Set: Basolateral amygdalar nucleus
Species: Mus musculus
Database: Enrichr library Allen Brain Atlas
Set type: genes expressed above or below the brain average in a brain structure
Resource: http://www.brain-map.org/

Up-regulated or higher (301):
A1cf, Aacs, Abca3, Abca8b, Abhd14b, Abhd16a, Acvr2a, Adam10, Adgra2, Aff3, Agpat5, Alkbh8, Ammecr1l, Ankra2, Ap2m1, Apom, Aqp11, Arf4, Arhgef7, Armc8, Ascc2, Ash1l, Atp6v1a, B4galt3, B4galt6,
Bbs7, Bcl2l2, Bcl3, Blcap, Bmp3, Bmp4, Brd7, C17ORF49, C1ORF86, C21ORF59, C2ORF73, C3ORF14, Cacna1b, Camk2d, Cask, Cbr1, Ccdc148, Cdc34, Cdh4, Cdo1, Cenpt, Cep55, Chchd6, Chek1, Clec1b,
Clspn, Cnot1, Col4a1, Colgalt1, Commd4, Cpt1c, Creb3, Crnkl1, Csf3r, Csrnp2, Cyb5b, Dab2ip, Dalrd3, Ddost, Diablo, Dmtf1, Dnajb12, Dnajc24, Doc2b, Dok3, Dr1, Edar, Edf1, Edn3, Eef1e1,
Eefsec, Efhd2, Efna1, Eif2ak3, Eif2b2, Eif2b4, Epha3, Epm2a, Epn2, Esrp1, Ess2, Etnk2, Exosc2, Fam110c, Fam162a, Fat1, Fbf1, Fbxl6, Fbxo16, Fbxo46, Fem1a, Fgr, Fstl3, Gabra2, Galk2,
Gdf5, Glod4, Glt8d1, Gmip, Gnpat, Golga7, Gpr68, Grhl1, Grm8, Gtf2f2, Haus8, Heatr1, Hif1a, Hinfp, Hip1, Hook1, Ikbkb, Ilf2, Ilkap, Ipo13, Irx6, Kcng1, Elk1, Kcnu1, Kcnv2,
Kctd18, Kctd4, Kctd6, KIAA1598, Kif23, Klhl26, Klk9, L2hgdh, Lag3, Lamb3, Larp1, Lcmt1, Lhfpl1, Lim2, Lman2l, Lmo7, Lpar3, Lpcat3, Lsm12, Ltn1, Lypd1, Macrod2, Mapk9, Mapkapk2, Matn2,
Mbtd1, Mc2r, Meaf6, Med23, Mef2b, Megf8, Meig1, Hgf, Metrnl, Mindy4, Mios, Mkln1, MORC2, Mpdz, Mpst, Mrpl37, Mrps31, Mxd4, Neo1, Nfyb, Nkain2, Noc2l, Nr2f1, Nras, Nucb2,
Nudcd3, Obi1, Ocrl, Odad3, Oprk1, Otof, Otulinl, Paox, Parp14, Patz1, Pbx2, Pcf11, Pcgf1, Pcsk9, Pcyox1, Pde9a, Pex5, Pfkl, Phkb, Pif1, Pkp1, Pla2g15, Plaur, Plcz1, Plekhf2,
Plscr3, Ccn3, Polr2k, Polr3h, Ppp1r9b, Prelid3b, Prkci, Prr3, Ptdss2, Ptprc, Ptrh2, Ptx3, Pyy, Qtrt1, Rars1, Rbck1, Rbm15b, Riok3, Rnase6, Rnd3, Ror1, Rps6ka2, Rpusd1, Rreb1, Runx3,
Rxfp3, Saa1, Sbsn, Scml4, Scn11a, Scyl1, Sec16a, Sh3bp1, Shmt1, Sidt1, Slc10a7, Slc17a4, Slc1a1, Slc25a44, Slc26a2, Slc2a3, Slc30a7, Slc35f5, Slc44a2, Slc4a10, Slc52a2, Slc68a1, Slitrk5, Snrnp27, Snu13,
Snx12, Spg11, Spink8, Ssr3, Stub1, Taf1a, Taf9, Tarm1, Tceal5, TCTE3, Tent5a, Tfpt, Thap2, Thbs3, Thoc3, Thra, Tmed1, Tmem11, Tmem138, Tmem39b, Tmem9, Tnni3k, Tnr, Top3b, Traf1,
Trhr, Trpc4ap, Trpt1, Ube2a, Ubiad1, Ulbp1, Usp10, Utp4, Vkorc1l1, Vps26b, Vps4a, Wt1, Wtip, Wwox, Xpo7, Xrcc6, Yju2, Yme1l1, Zc3h14, Zcchc3, Zdhhc5, Zfp346, Zfp560, Zfp706, Zmat5,
ZNF395

Down-regulated or lower (300):
Pglyrp2, Fermt3, Mrgprx1, Gldn, Pcbd1, G6pdx, Apeh, Cited1, Pus7l, Cebpg, Mob3b, Slc25a15, Sult6b1, Vwa5a, C6ORF120, Map3k6, Parp10, Trim31, Cmpk2, ZNF267, Aifm1, Arhgef10l, Spata3, Vsig10l, Trim68,
Ociad1, Elof1, Rnf8, Adgrf5, Myo1a, Pknox1, Pphln1, Nus1, Pld5, Hivep1, C6ORF118, Smc1a, Ubxn2a, Itgb3bp, Zbtb12, C14ORF80, Cfl2, Pmp22, Fbxo32, Chrne, Dnajc5b, Aldh9a1, Urod, Tubb1, Tst,
Tnnt1, Glra4, Inpp5a, Mtm1, Bcl6b, Prr11, Tmx3, C20ORF141, ZNF251, Timm8a1, Fam78b, Gp2, Mier1, Mul1, Anxa4, Brf2, Grhpr, Cd14, Pak4, Sox15, Cldn7, Tspan8, Stk24, Fkbp7, Dek,
Scn1a, C2ORF49, Bsnd, Prpsap2, Fam163a, Prom2, Scgn, Ms4a7, Enpep, Golph3l, KIAA1804, Cldn12, Prdx1, Tmem185b, ZNF804B, Hepacam2, Epyc, Stk33, Pir, Prrx2, Pabir2, Pappa2, Fastkd3, Pip5kl1, Cyb5d1,
Incenp, LOC101928991, Crygn, Gpr139, Coxfa4l2, Cyp27a1, Anxa5, Dennd4b, Tpra1, Ldlrad3, Ppm1n, Grhl2, Snx19, Stard9, Zan, Tsc22d3, Col11a2, Rad50, Esyt1, Dnmt3b, Myf5, Shcbp1, Cfh, Mxd3, Ccdc120,
Crybb2, Taf9b, Il17rc, Utf1, Hvcn1, Ugt8a, Ttpa, KIAA2018, Irf7, Metrn, Carns1, Vsig10, Serpinf1, Casp9, Slain2, Ppy, C1ql4, Ripply2, Disp1, Slc12a3, Mpzl3, Ufsp2, Pip4p2, Ncoa4, Rgs9bp,
Angpt4, Fkbp9, Nsmaf, Pcdhb8, C9ORF69, Ddx11, Kcnh8, Golgb1, Nkrf, Scrn2, Adss1, ZNF567, Cntn6, Ltc4s, Vwce, Itgax, Lrrc3c, Klhl1, Akap12, Vsig2, Lgi3, Tnfsf13b, SERHL2, Mitd1, Psmg2,
Nfatc1, Or52h1, Fabp12, Rasip1, Kcnip4, Mill2, Mkrn2, Tm9sf4, Krtcap3, Sfr1, Pptc7, Nup42, C2ORF61, Plcd1, Adad2, Or10q1, Mboat1, Zic5, Dse, Barhl1, Cryba4, Itih3, Lsm5, Hus1, Lipm,
Meox2, Tmem151b, Plscr5, Glra1, Hadhb, Phactr4, Cd3g, Samd10, Gtf2a1, Gnb3, Thnsl1, Itpr3, Klf15, Ttf2, Nbas, Plaat1, Zfp276, Padi2, Rassf4, Ntaq1, Hepacam, Fbxw10, Hormad1, Suv39h2, Agtrap,
Tjp3, Scrt2, Zcrb1, Ppp1r3f, Ptger1, Clcnkb, Tcf7l1, Cdr2l, Hoxa10, Itgb1, Bpifa1, Tstd2, Fancc, Dcx, Mkrn3, Ints4, Pdcl2, Fcgr2b, Pym1, Anxa1, Sema7a, Sord, C20ORF196, Sufu, Itga3,
Slc11a2, Trip6, St18, Pacsin3, Adam11, Tektl1, Dtwd2, Timp1, Fam170b, Zscan5b, Ptgds, Ibsp, Ube2u, Lrrc8c, Smarcd2, Psmb9, Nr1h2, Pex13, Ptgfr, Klk6, Kirrel2, Grpel2, Tdrd1, Rbm27, Plod1,
SERPINB1, Slc5a9, Cyp2r1, Mrpl24, Tchp, Fmnl3, Gsr, Plin3, Kcnj8, Slc39a2, ZNF444, Itfg2, Uts2, Acbd3, Actr5, Art3, Elovl5, Plcb4, Lrrtm2, Ggct, Lingo4, Cog8, Magea10, Kctd8, Pdcd2l
